Relations of Homo sapiens SLC38A1 in curated interaction databases, through Pathway Commons

SLC38A1 interacts with ADGRL2 (IntAct) [PMID 25561175]; AFDN (BioGRID) [PMID 34079125]; AFG3L2 (IntAct) [PMID 25561175]; AMIGO1 (IntAct/BioGRID) [PMID 32296183]; ANKFY1 (BioGRID) [PMID 34079125]; AP2B1 (BioGRID) [PMID 34079125]; AQP6 (IntAct/BioGRID) [PMID 32296183]; ARF1 (BioGRID) [PMID 35844135]; ARF5 (BioGRID) [PMID 35844135]; ARF6 (BioGRID) [PMID 34079125, 35844135]; ARL1 (BioGRID) [PMID 35844135]; ARL14 (BioGRID) [PMID 35844135]; ARL15 (BioGRID) [PMID 35844135]; ARL4C (BioGRID) [PMID 35844135]; ATG9A (BioGRID) [PMID 34369648]; ATP2B1 (IntAct) [PMID 25561175]; ATP5F1C (BioGRID) [PMID 33961781]; ATP5F1D (IntAct) [PMID 25561175]; ATP5F1E (IntAct) [PMID 25561175]; ATP5F1EP2 (IntAct) [PMID 25561175]; ATP5ME (IntAct) [PMID 25561175]; ATP5MG (IntAct) [PMID 25561175]; ATP5MK (IntAct) [PMID 25561175]; ATP5PB (IntAct) [PMID 25561175]; ATP5PD (IntAct) [PMID 25561175].
SLC38A1 interacts with ATP5PF (IntAct/BioGRID) [PMID 25561175, 33961781]; ATP5PO (IntAct) [PMID 25561175]; AUP1 (IntAct) [PMID 25561175]; B3GAT1 (BioGRID) [PMID 34079125]; BMP10 (IntAct/BioGRID) [PMID 32296183]; C11orf52 (BioGRID) [PMID 34079125]; C1QL4 (IntAct/BioGRID) [PMID 32296183]; CA9 (BioGRID) [PMID 28692057]; CANX (BioGRID) [PMID 35271311]; CAV1 (BioGRID) [PMID 34079125]; CD27 (BioGRID) [PMID 33961781]; CD79A (IntAct/BioGRID) [PMID 32296183]; CDC42 (BioGRID) [PMID 31871319]; CDH1 (BioGRID) [PMID 25468996]; CDS2 (IntAct) [PMID 25561175]; CFTR (IntAct) [PMID 36012204]; CHP1 (IntAct) [PMID 25561175]; COX8A (BioGRID) [PMID 34079125]; CREB3 (BioGRID) [PMID 21516116]; CTDSPL (IntAct/BioGRID) [PMID 27880917]; DHCR24 (IntAct) [PMID 25561175]; DIRAS3 (BioGRID) [PMID 34079125]; EBAG9 (BioGRID) [PMID 34079125]; ELOVL5 (BioGRID) [PMID 34079125]; EPHA5 (IntAct/BioGRID) [PMID 35384245].
SLC38A1 interacts with ERGIC1 (BioGRID) [PMID 34079125]; ERLIN2 (IntAct) [PMID 25561175]; FATE1 (IntAct/BioGRID) [PMID 25416956, 32296183]; FFAR2 (IntAct/BioGRID) [PMID 32296183]; FGFR4 (IntAct/BioGRID) [PMID 35384245]; FHIP1A (IntAct) [PMID 34882091]; FHIP2A (IntAct) [PMID 34882091]; FHIP2B (IntAct) [PMID 34882091]; FLOT1 (BioGRID) [PMID 34079125]; GJA1 (BioGRID) [PMID 34079125]; GJD3 (BioGRID) [PMID 34079125]; GPR152 (IntAct/BioGRID) [PMID 32296183]; GPR42 (IntAct/BioGRID) [PMID 32296183]; GRM2 (IntAct/BioGRID) [PMID 32296183]; HACD3 (IntAct) [PMID 25561175]; HLA-B (IntAct) [PMID 25561175]; HLA-C (IntAct) [PMID 25561175]; HNF4A (BIND) [PMID 14988562]; HRAS (IntAct/BioGRID) [PMID 30194290]; HSD17B12 (IntAct) [PMID 25561175]; IGFBP5 (IntAct/BioGRID) [PMID 32296183]; IL1RL1 (IntAct/BioGRID) [PMID 32296183]; KCNK3 (IntAct) [PMID 36012204]; KRAS (IntAct/BioGRID) [PMID 30194290, 30639242, 34079125]; LAMP1 (IntAct/BioGRID) [PMID 29568061, 34079125].
SLC38A1 interacts with LAMP2 (BioGRID) [PMID 34079125]; LAMP3 (BioGRID) [PMID 34079125]; LAMTOR1 (BioGRID) [PMID 34079125]; LGALS9 (BioGRID) [PMID 31995728]; LMAN1 (BioGRID) [PMID 34079125]; LYN (BioGRID) [PMID 34079125]; MAIP1 (IntAct) [PMID 25561175]; MARCKS (BioGRID) [PMID 34079125]; MT-ATP6 (IntAct) [PMID 25561175]; MT-CO2 (IntAct) [PMID 25561175]; NR3C1 (BioGRID) [PMID 31182584]; NRAS (IntAct/BioGRID) [PMID 30194290, 30639242]; NTPCR (IntAct) [PMID 25561175]; NTRK1 (IntAct/BioGRID) [PMID 35384245]; OCLN (BioGRID) [PMID 34079125]; OSTC (IntAct) [PMID 25561175]; PDCD1LG2 (IntAct/BioGRID) [PMID 32296183]; PGRMC2 (IntAct/BioGRID) [PMID 32296183]; PMP22 (IntAct/BioGRID) [PMID 32296183]; POMGNT1 (IntAct) [PMID 25561175]; POMK (IntAct/BioGRID) [PMID 32707033]; PTPN11 (IntAct/BioGRID) [PMID 27229929]; RAB11A (BioGRID) [PMID 34079125, 37232246]; RAB25 (BioGRID) [PMID 37232246]; RAB2A (BioGRID) [PMID 34079125].
SLC38A1 interacts with RAB35 (BioGRID) [PMID 34079125]; RAB3B (BioGRID) [PMID 34079125]; RAB4A (BioGRID) [PMID 34079125, 37232246]; RAB5A (BioGRID) [PMID 34079125]; RAB5C (BioGRID) [PMID 34079125]; RAB9A (BioGRID) [PMID 34079125]; RABL3 (IntAct) [PMID 25561175]; RAC1 (BioGRID) [PMID 31871319]; RAC2 (BioGRID) [PMID 31871319]; RAC3 (BioGRID) [PMID 31871319]; RFT1 (IntAct) [PMID 25561175]; RHOA (BioGRID) [PMID 31871319]; RHOB (BioGRID) [PMID 31871319, 34079125]; RHOC (BioGRID) [PMID 31871319]; RHOD (BioGRID) [PMID 31871319]; RHOF (BioGRID) [PMID 31871319]; RHOG (BioGRID) [PMID 31871319]; RHOH (BioGRID) [PMID 31871319]; RHOJ (BioGRID) [PMID 31871319]; RHOQ (BioGRID) [PMID 31871319]; RHOT2 (IntAct) [PMID 25561175]; RHOU (BioGRID) [PMID 31871319]; RHOV (BioGRID) [PMID 31871319]; RND1 (BioGRID) [PMID 31871319]; RND2 (BioGRID) [PMID 31871319].
SLC38A1 interacts with RND3 (BioGRID) [PMID 31871319]; RPRM (IntAct/BioGRID) [PMID 32296183]; RPS6KA2 (BioGRID) [PMID 31678930]; RTN3 (IntAct) [PMID 25561175]; SCGB1D1 (IntAct/BioGRID) [PMID 32296183]; SCN3B (IntAct/BioGRID) [PMID 32296183]; SEC61A1 (IntAct) [PMID 25561175]; SERP2 (IntAct/BioGRID) [PMID 32296183]; SFXN4 (IntAct) [PMID 25561175]; SLC10A1 (IntAct/BioGRID) [PMID 32296183]; SLC10A6 (IntAct/BioGRID) [PMID 32296183]; SLC13A4 (IntAct/BioGRID) [PMID 32296183]; SLC25A22 (IntAct) [PMID 25561175]; SLC39A14 (IntAct) [PMID 25561175]; SLC7A5 (IntAct) [PMID 25561175]; SMIM3 (IntAct/BioGRID) [PMID 32296183]; SNX19 (IntAct) [PMID 25561175]; SSMEM1 (IntAct/BioGRID) [PMID 32296183]; STAU1 (BioGRID) [PMID 30948266]; STRIT1 (IntAct) [PMID 32296183]; STX4 (BioGRID) [PMID 34079125]; STX6 (BioGRID) [PMID 34079125]; STX7 (BioGRID) [PMID 34079125]; STYK1 (IntAct/BioGRID) [PMID 35384245]; TAF1 (BIND) [PMID 12808131].
SLC38A1 interacts with TFRC (BioGRID) [PMID 34709727]; TGOLN2 (IntAct/BioGRID) [PMID 29568061, 35696571]; TMEM165 (IntAct) [PMID 25561175]; TMEM17 (IntAct/BioGRID) [PMID 26638075]; TMEM216 (IntAct/BioGRID) [PMID 26638075]; TMEM60 (IntAct/BioGRID) [PMID 32296183]; TMPPE (IntAct/BioGRID) [PMID 32296183]; TMPRSS4 (BioGRID) [PMID 34709727]; TP53 (BioGRID) [PMID 32807901]; TPTE (IntAct/BioGRID) [PMID 27880917]; TRARG1 (BioGRID) [PMID 32296183]; TRIM25 (BioGRID) [PMID 29117863]; TRIM67 (BioGRID) [PMID 36215168]; TUBA1A (IntAct) [PMID 25561175]; TUBA4B (IntAct) [PMID 25561175]; TUBA8 (IntAct) [PMID 25561175]; UBB (IntAct) [PMID 25561175]; UBC (IntAct) [PMID 25561175]; UBXN8 (BioGRID) [PMID 26389662]; UNK (BioGRID) [PMID 25737280]; VAMP5 (BioGRID) [PMID 33961781]; VDAC2 (IntAct) [PMID 25561175]; VDAC3 (IntAct) [PMID 25561175]; XPOT (IntAct) [PMID 25561175]; ZFPL1 (BioGRID) [PMID 34079125].